# inositol 1,4,5 trisphosphate binding

Organism: Bos taurus
Source: Gene Ontology annotations
Aspect: molecular function
Evidence codes: IBA biological aspect of ancestor; IEA electronic annotation; ISS sequence or structural similarity

Binding to inositol 1,4,5 trisphosphate.

Genes annotated directly (13):
- A0AAA9S9T4: enables, IEA
- CYTH2 (cytohesin 2): enables, ISS
- ITPR1 (inositol 1,4,5-trisphosphate receptor type 1): enables, IEA; ISS; IBA
- ITPR2 (inositol 1,4,5-trisphosphate receptor type 2): enables, IEA; IBA
- ITPR3 (inositol 1,4,5-trisphosphate receptor type 3): enables, IEA; IBA
- PLCL2 (phospholipase C like 2): enables, IEA
- TRPC1 (transient receptor potential cation channel subfamily C member 1): enables, IBA; IEA
- TRPC2 (transient receptor potential channel 2): enables, IBA; IEA
- TRPC3 (transient receptor potential cation channel subfamily C member 3): enables, IBA
- TRPC4 (transient receptor potential cation channel subfamily C member 4): enables, IBA
- TRPC5 (transient receptor potential cation channel subfamily C member 5): enables, IEA
- TRPC6 (transient receptor potential cation channel subfamily C member 6): enables, IBA; IEA
- TRPC7 (transient receptor potential cation channel subfamily C member 7): enables, IBA

Identifier: GO:0070679
Synonyms: InsP3 binding; IP3 binding
Parent terms: is a anion binding; is a alcohol binding
